Gene set: HP_ECTOPIA_LENTIS
Species: Homo sapiens
Database: MSigDB 2026.2.Hs, Human Phenotype Ontology
Description: Ectopia lentis. Dislocation or malposition of the crystalline lens of the eye. A partial displacement (or dislocation) of the lens is described as a subluxation of the lens, while a complete displacement is termed luxation of the lens. A complete displacement occurs if the lens is completely outside the patellar fossa of the lens, either in the anterior chamber, in the vitreous, or directly on the retina. If the lens is partially displaced but still contained within the lens space, then it is termed subluxation. [https://orcid.org/0000-0002-0736-9199]
Exact source: HP:0001083

Members (43):
- AASS (aminoadipate-semialdehyde synthase)
- ADAMTS10 (ADAM metallopeptidase with thrombospondin type 1 motif 10)
- ADAMTS17 (ADAM metallopeptidase with thrombospondin type 1 motif 17)
- ADAMTSL4 (ADAMTS like 4)
- ASPH (aspartate beta-hydroxylase)
- B3GALT6 (beta-1,3-galactosyltransferase 6)
- BCOR (BCL6 corepressor)
- C12orf57 (chromosome 12 open reading frame 57)
- CBS (cystathionine beta-synthase)
- CHRDL1 (chordin like 1)
- COL11A1 (collagen type XI alpha 1 chain)
- COL18A1 (collagen type XVIII alpha 1 chain)
- COL2A1 (collagen type II alpha 1 chain)
- COL5A1 (collagen type V alpha 1 chain)
- CPAMD8 (C3 and PZP like alpha-2-macroglobulin domain containing 8)
- ELP4 (elongator acetyltransferase complex subunit 4)
- EMILIN1 (elastin microfibril interfacer 1)
- FBN1 (fibrillin 1)
- FBN2 (fibrillin 2)
- FOXC1 (forkhead box C1)
- GNAQ (G protein subunit alpha q)
- HSPG2 (heparan sulfate proteoglycan 2)
- LOXL1 (lysyl oxidase like 1)
- LTBP2 (latent transforming growth factor beta binding protein 2)
- MMADHC (metabolism of cobalamin associated D)
- MOCS1 (molybdenum cofactor synthesis 1)
- MOCS2 (molybdenum cofactor synthesis 2)
- NDP (norrin cystine knot growth factor NDP)
- P3H2 (prolyl 3-hydroxylase 2)
- PAK2 (p21 (RAC1) activated kinase 2)
- PAX2 (paired box 2)
- PAX6 (paired box 6)
- PCYT1A (phosphate cytidylyltransferase 1A, choline)
- PORCN (porcupine O-acyltransferase)
- SALL2 (spalt like transcription factor 2)
- SMAD3 (SMAD family member 3)
- SUOX (sulfite oxidase)
- TAP1 (transporter 1, ATP binding cassette subfamily B member)
- TGFB2 (transforming growth factor beta 2)
- TGFBR1 (transforming growth factor beta receptor 1)
- TGFBR2 (transforming growth factor beta receptor 2)
- TRIM44 (TRIM family member 44)
- WT1 (WT1 transcription factor)
